microRNA set: mir-4451
Species: Homo sapiens
Database: miEAA, miRBase Family precursor

microRNAs (1):
hsa-mir-4451
